Transcription factor: BNC2 (basonuclin zinc finger protein 2)
Species: Homo sapiens
Database: ChEA3 tissue library, skin
Content: genes co-expressed with the factor in samples of this tissue

Co-expressed genes (300):
DPYSL2, BICC1, TLK1, PTEN, SAR1A, FNIP1, LILRA2, SEC22B, RP11-111F16.2, FAM114A1, EEF1A1P19, RP11-288E14.2, EEF1A1P8, CAPZA1, PPP1CB, RBMS3, ACTG1P11, ACTG1P2, ARID5B, RP11-64K7.1, SIGLEC8, C6orf62, CYP3A43, RP11-362F19.2, HUNK,
PIP4K2A, RP11-778D9.4, RP11-553P9.1, EEF1GP1, CAMK2D, TXLNA, CSNK1A1, NDUFV2P1, PRKN, EEF1A1P22, CHP1, IFITM2, RPS16P9, LYL1, MGST3, DNAJC3, RP11-74M13.4, SLC25A5P1, ADRA1A, AC018738.2, OTUD6A, PHACTR2, HSP90AA6P, RUNX1T1, TDRD12,
PCDH11Y, GLRA3, VAMP5, SPCS2P4, RP11-566K19.12, RPL3P1, AC063976.7, RPL3P5, SRP14, MARCKS, EYA3, RP11-229P13.2, SKP1, MEIS1, TMSB4XP4, LMX1B, EEF1A1P28, GAPDHP73, GAPDHP72, ACOXL, RPL21P7, CHN1, EIF4EP2, LSM12, AXL,
IAPP, EEF1A1P9, PSME2P2, KAT6B, FTLP3, AQP6, RP11-9D8.1, C2CD4A, RPL3P7, ANXA2P3, RP11-69L16.5, ZDHHC8BP, PDXDC2P, SRSF6, TMEM263, SVOP, DMBT1L1, SEC31A, CTTN, TBL1XR1, CIROZ, FAM197Y8, EEF1A1P29, DNAJC19, CTC-543D15.1,
TWSG1, RPL3P3, RP11-330L19.2, RP11-153I24.5, MARCKSL1P2, RPL7P47, FKBP1C, FAM171B, POLN, ZFX, MORF4L1, EEF1A1P25, SLC41A2, SLC30A4, RP11-247I13.3, RPS6P20, EEF1A1P14, RPL7P8, TSPYL1, TCEAL1, PTCH1, DTWD1, BEX3, CFAP97D1, MYT1L,
EEF1A1P2, TAPBP, ANXA2P2, RP11-169K16.8, RP11-439L8.2, SLC22A11, PCDHGA8, RP11-208P4.1, GAPDHP38, KCNA7, RAP2B, PTCHD1, BANF1P3, CDC42BPA, MTPAP, RP11-466F5.6, TOR1AIP2, SCN3B, AK6, GLP1R, AC007325.1, GSTT4, MIER1, RPL3P9, BCL2L15,
LA16C-431H6.6, PRSS40A, MTND4P30, RP11-267J23.1, NR1I3, RP11-615I16.1, RP11-407P2.1, RWDD2B, FOXI3, AEBP2, CTD-2063L20.1, PRXL2C, ACTBP11, FTLP2, KCTD19, TMEM169, RPSAP53, TMEM35B, AC110926.4, RP11-339A7.1, ZNF835, SIGLEC11, TTC39C, ATRX, KCNK3,
ZNF843, RP11-809N15.3, BLOC1S3, FOXL2NB, ARRDC3, IL12B, RP11-12M9.4, RARS2, NYAP2, BNIP3L, ARHGAP42P4, FAP, ZNF382, ONECUT3, IFT20, IAH1, MRPS36P1, RP11-745O10.4, RP11-118H4.1, RPL15P20, EEF1A1P36, AC067945.3, HERPUD1, MAPK1IP1L, RPL21P6,
ZNF969P, TMEM78, FUT8, AC006386.1, AC012005.1, PSG10P, EEF1A1P33, NMUR1, CACUL1, UNGP1, STRN3, COPS8, TBC1D24, ACTBP14, C3orf70, Z97634.3, PMCHL1, S1PR2, PHKG1, SEPTIN7, TAS2R4, RP11-100N21.1, AGBL4, ATP6V0D2, CD44,
FRRS1L, RPL5P1, SYNJ2BP, ATP1A4, CSTL1, ACTG1P19, AC156455.2, CHURC1-FNTB, EEF1A1P34, LUM, IYD, TLR10, NLRP8, SHISAL2A, SYNPO2L, COLGALT1, MYLK, CCDC62, SNX5P1, UBE4A, DGKB, NAALADL2, TCERG1L, PPP3CA, MED31,
SCN11A, ENPP6, PABPC1P11, PGA3, ESD, GAPDHP65, MDS2, C1orf167, MLLT3, MOV10L1, GLT8D2, WBP2NL, GOLGA6L22, MPV17, CRTAM, RPL5P8, ACTG1P9, RP5-1057J7.1, CLEC4C, ANXA2P1, EEF1A1P4, SLC26A8, EEF1A1P38, BOLL, GAPDHP1,
RP11-134K1.2, CCDC158, ATP1B4, RP4-725G10.3, STAT2, MAB21L1, NLRP12, SH3BGRL, ACTBP9, FGF7, NUDT19, CC2D2A, RP11-62E14.2, CNBD2, CRYZL1, ARB2A, ARL6IP5, UTS2B, EMC4, HSPB3, RP11-229M1.2, RP5-988G15.1, AC073135.4, FCRL2, CNP
